Organism: Rattus norvegicus
Source: Rat Genome Database disease ontology annotations
Evidence codes: ISO sequence orthology

Genes annotated directly (1):
- Myo9a (myosin IXA): ISO from OMIM; ISO from ClinVar PMID:25741868

Disease: Congenital Myasthenic Syndrome 24
Identifier: DOID:9009246
Synonyms: CMS24; MYO9A-RELATED CONDITION; presynaptic congenital myasthenic syndrome-24
Parent terms: is a congenital myasthenic syndrome
